GO Biological Process Annotations 2015
Organism: Homo sapiens
Source: Harmonizome

LYG1, LYG2, MANBA, SPACA3 (cell wall macromolecule catabolic process; The chemical reactions and pathways resulting in the breakdown of macromolecules that form part of a cell wall. (Gene Ontology, GO_0016998))
SCP2 (lipid hydroperoxide transport; The directed movement of a lipid hydroperoxide into, out of or within a cell, or between cells, by means of some agent such as a transporter or pore. (Gene Ontology, GO_1901373))
MAP3K4, SOX9 (primary sex determination, germ-line; The transmission of information about sexual status, from the initial general determination, to signals specific to the germ-line. (Gene Ontology, GO_0007542))
AJUBA, LIMD1, WTIP, WWC1, WWC2, WWC3 (negative regulation of hippo signaling; Any process that stops, prevents, or reduces the frequency, rate or extent of hippo signaling. (Gene Ontology, GO_0035331))
NOX3, OTOP1 (detection of gravity; The series of events in which a gravitational stimulus is received and converted into a molecular signal. (Gene Ontology, GO_0009590))
BAD, CSF2, PAX2, PF4 (negative regulation of cytolysis; Any process that stops, prevents, or reduces the frequency, rate or extent of cytolysis. (Gene Ontology, GO_0045918))
SLC6A1 (gamma-aminobutyric acid import; The directed movement of gamma-aminobutyric acid (GABA, 4-aminobutyrate) into a cell or organelle. (Gene Ontology, GO_0051939))
PSEN1 (cajal-retzius cell differentiation; The process in which a neuroblast acquires specialized structural and/or functional features of a Cajal-Retzius cell, one of a transient population of pioneering neurons in the cerebral cortex. These cells are slender bipolar cells of the developing marginal zone. One feature of these cells in mammals is that they express the Reelin gene. (Gene Ontology, GO_0021870))
THBS1 (negative regulation of cgmp-mediated signaling; Any process that decreases the rate, frequency or extent of cGMP-mediated signaling. cGMP-mediated signaling is a series of molecular signals in which a cell uses cyclic GMP to convert an extracellular signal into a response. (Gene Ontology, GO_0010754))
DAOA (regulation of d-amino-acid oxidase activity; Any process that modulates the frequency, rate or extent of D-amino-acid oxidase activity. (Gene Ontology, GO_1900757))
PNPT1 (positive regulation of mirna catabolic process; Any process that activates or increases the frequency, rate or extent of miRNA catabolic process. (Gene Ontology, GO_2000627))
AGBL1, AGBL2, AGBL4, AGBL5, AGTPBP1 (protein deglutamylation; The removal of a glutamate residue from a protein. Glutamate residues in proteins can be gene-encoded, or added as side chains during the protein modification process of polyglutamylation. (Gene Ontology, GO_0035608))
APOD, APOM, LEP, PON1 (regulation of lipoprotein oxidation; Any process that modulates the frequency, rate or extent of lipoprotein oxidation. (Gene Ontology, GO_0034442))
GATA3, NOTCH1, NOTCH2, RBPJ, VTCN1 (interleukin-4 secretion; The regulated release of interleukin-4 from a cell. (Gene Ontology, GO_0072602))
NPFF, TRPV4 (vasopressin secretion; The regulated release of vasopressin from secretory granules into the blood. (Gene Ontology, GO_0030103))
SERPINE1 (negative regulation of vascular wound healing; Any process that decreases the rate, frequency, or extent of blood vessel formation when new vessels emerge from the proliferation of pre-existing blood vessels and contribute to the series of events that restore integrity to damaged vasculature. (Gene Ontology, GO_0061044))
SLC35A1 (cmp-n-acetylneuraminate transport; The directed movement of CMP-N-acetylneuraminate into, out of or within a cell, or between cells, by means of some agent such as a transporter or pore. (Gene Ontology, GO_0015782))
NKX2-5 (purkinje myocyte differentiation; The process in which a relatively unspecialized cell acquires the specialized structural and/or functional features of a Purkinje myocyte (also known as cardiac Purkinje fiber cell). These cells are specialized cardiomyocytes that receive signals from the bundle of His and innervate the ventricular cardiac muscle. (Gene Ontology, GO_0003168))
C5AR2, SLIT2 (negative regulation of neutrophil migration; Any process that stops, prevents or reduces the frequency, rate or extent of neutrophil migration. (Gene Ontology, GO_1902623))
FUZ (regulation of neural crest formation; Any process that modulates the rate, frequency, or extent of neural crest formation. Neural crest formation is the formation of the specialized region of ectoderm between the neural ectoderm (neural plate) and non-neural ectoderm. The neural crest gives rise to the neural crest cells that migrate away from this region as neural tube formation procedes. (Gene Ontology, GO_0090299))
ACTR2, ACTR3, CENPE, DLGAP5, FMN2, KATNB1 (chromosome movement towards spindle pole; The directed movement of chromosomes in the center of the spindle towards the spindle poles, mediated by the shortening of microtubules attached to the chromosomes. (Gene Ontology, GO_0051305))
PHPT1 (peptidyl-histidine dephosphorylation; The removal of phosphoric residues from peptidyl-O-phospho-L-histidine to form peptidyl-histidine. (Gene Ontology, GO_0035971))
BAK1, BAX (b cell selection; The process dependent upon B cell antigen receptor signaling in response to self or foreign antigen through which B cells are selected for survival. (Gene Ontology, GO_0002339))
NTMT1 (n-terminal peptidyl-serine dimethylation; The dimethylation of the N-terminal serine of proteins to form the derivative N,N-dimethylserine. (Gene Ontology, GO_0035572))
MESP1 (sinoatrial node cell differentiation; The process in which a relatively unspecialized cell acquires specialized features of a sinoatrial (SA) node cell. SA node cells are pacemaker cells that are found in the sinoatrial node. (Gene Ontology, GO_0060921))
ENTPD4 (pyrimidine ribonucleoside diphosphate catabolic process; The chemical reactions and pathways resulting in the breakdown of pyrimidine ribonucleoside diphosphate, a compound consisting of a pyrimidine base linked to a ribose sugar esterified with diphosphate on the sugar. (Gene Ontology, GO_0009195))
APOA2, APOC3, LAMTOR1 (regulation of sterol import; Any process that modulates the frequency, rate or extent of sterol import. (Gene Ontology, GO_2000909))
NKX3-1, TMF1 (regulation of androgen secretion; Any process that modulates the frequency, rate or extent of androgen secretion. (Gene Ontology, GO_2000834))
ARTN, FOXL1, RET (peyer's patch morphogenesis; The process in which a Peyer's patch is generated and organized. Peyer's patches are typically found as nodules associated with gut epithelium with distinct internal structures including B- and T-zones for the activation of lymphocytes. (Gene Ontology, GO_0061146))
APOC1, LDLR, SCARB1 (regulation of phosphatidylcholine catabolic process; Any process that modulates the rate, frequency or extent of phosphatidylcholine catabolism. Phosphatidylcholine catabolic processes are the chemical reactions and pathways resulting in the breakdown of phosphatidylcholines, any of a class of glycerophospholipids in which the phosphatidyl group is esterified to the hydroxyl group of choline. (Gene Ontology, GO_0010899))
